Organism: Drosophila melanogaster
Source: FlyEnrichr library GO Biological Process GeneRIF
Set type: genes linked to the term through PubMed papers that mention both

Genes (14):
- TrpA1 (Transient receptor potential cation channel A1)
- rk (rickets)
- Obp69a (Odorant-binding protein 69a)
- N (Notch)
- 192347
- Ir76b (Ionotropic receptor 76b)
- Cyp6g2 (Cytochrome P450 6g2)
- Ir25a (Ionotropic receptor 25a)
- mod(mdg4) (modifier of mdg4)
- Gr64f (Gustatory receptor 64f)
- Cyp6u1 (Cytochrome P450 6u1)
- Desat1 (Desaturase 1)
- Hsp83 (Heat shock protein 83)
- p38a (p38a MAP kinase)

Gene set: regulation of fatty acid metabolic process (GO:0019217)
